Macrophage Pancreas Human
Homo sapiens, Enrichr library CellMarker 2024

Set type: marker genes of a cell type
Resource: http://bio-bigdata.hrbmu.edu.cn/CellMarker/

Genes (17):
- CD14 (CD14 molecule)
- CD163 (CD163 molecule)
- CD68 (CD68 molecule)
- CD74 (CD74 molecule)
- CD86 (CD86 molecule)
- CSF1R (colony stimulating factor 1 receptor)
- CSF2RA (colony stimulating factor 2 receptor subunit alpha)
- FCGR1A (Fc gamma receptor Ia)
- FCGR2A (Fc gamma receptor IIa)
- FCGR3A (Fc gamma receptor IIIa)
- HLA-DPA1 (major histocompatibility complex, class II, DP alpha 1)
- HLA-DRA (major histocompatibility complex, class II, DR alpha)
- HLA-DRB1 (major histocompatibility complex, class II, DR beta 1)
- IRF5 (interferon regulatory factor 5)
- MRC1 (mannose receptor C-type 1)
- PTPRC (protein tyrosine phosphatase receptor type C)
- ZEB2 (zinc finger E-box binding homeobox 2)
